Phenotype: Abnormality of temperature regulation
Species: Homo sapiens
Database: Human Phenotype Ontology gene annotations
Description: An abnormality of temperature homeostasis.
Identifier: HP:0004370
Synonyms: Impaired temperature control; Impaired temperature regulation; Inability to control temperature; Inability to regulate temperature; Poor control of temperature; Poor regulation of temperature
Parent terms: is a Abnormal homeostasis
Child terms with annotated genes: Fever (457); Hypothermia (60); Heat intolerance (36); Malignant hyperthermia (28); Temperature instability (44); Inappropriate absence of fever (1); Cold intolerance (2)
Further genes annotated only to more specific terms: 585

Genes with this phenotype in their diseases (21):
- ARL3 (ARF like GTPase 3): Joubert syndrome 35 (OMIM:618161, 2/4)
- ATXN3 (ataxin 3): Machado-Joseph disease type 1 (ORPHA:276238, occasional); Machado-Joseph disease type 3 (ORPHA:276244, occasional); Machado-Joseph disease type 2 (ORPHA:276241, occasional)
- CLCN6 (Cl-/H+ antiporter 6): neuronal ceroid lipofuscinosis 15 (OMIM:619173, 2/3)
- CLCN7 (Cl-/H+ antiporter 7): Autosomal recessive malignant osteopetrosis (ORPHA:667, very frequent)
- CLEC7A (C-type lectin domain containing 7A): Chronic mucocutaneous candidiasis (ORPHA:1334, occasional)
- ERCC4 (ERCC excision repair 4, endonuclease catalytic subunit): Cockayne syndrome type 1 (ORPHA:90321, frequent)
- ERCC6 (ERCC excision repair 6, chromatin remodeling factor): Cockayne syndrome type 1 (ORPHA:90321, frequent)
- ERCC8 (ERCC excision repair 8, CSA ubiquitin ligase complex subunit): Cockayne syndrome type 1 (ORPHA:90321, frequent)
- IL17F (interleukin 17F): Chronic mucocutaneous candidiasis (ORPHA:1334, occasional)
- IL17RA (interleukin 17 receptor A): Chronic mucocutaneous candidiasis (ORPHA:1334, occasional)
- IL17RC (interleukin 17 receptor C): Chronic mucocutaneous candidiasis (ORPHA:1334, occasional)
- LIFR (LIF receptor subunit alpha): Stüve-Wiedemann syndrome 1 (OMIM:601559, 6/6)
- MADD (MAP kinase activating death domain): deeah syndrome (OMIM:619004)
- MBTPS2 (membrane bound transcription factor peptidase, site 2): Ichthyosis follicularis-alopecia-photophobia syndrome (ORPHA:2273, frequent)
- OSTM1 (osteoclastogenesis associated transmembrane protein 1): Autosomal recessive malignant osteopetrosis (ORPHA:667, very frequent)
- PHOX2B (paired like homeobox 2B): central hypoventilation syndrome, congenital, 1, with or without Hirschsprung disease (OMIM:209880)
- SNX10 (sorting nexin 10): Autosomal recessive malignant osteopetrosis (ORPHA:667, very frequent)
- TBX3 (T-box transcription factor 3): Ulnar-mammary syndrome (ORPHA:3138, very frequent)
- TCIRG1 (T cell immune regulator 1, ATPase H+ transporting V0 subunit a3): Autosomal recessive malignant osteopetrosis (ORPHA:667, very frequent)
- TNFSF11 (TNF superfamily member 11): Autosomal recessive malignant osteopetrosis (ORPHA:667, very frequent)
- TRAF3IP2 (TRAF3 interacting protein 2): Chronic mucocutaneous candidiasis (ORPHA:1334, occasional)
